organelle disassembly
Gallus gallus, Gene Ontology annotations

The disaggregation of an organelle into its constituent components.

Identifier: GO:1903008
Synonyms: organelle degradation
Parent terms: is a organelle organization; is a cellular component disassembly
Child terms with annotated genes: ribosome disassembly (35); cytoplasmic stress granule disassembly (5); spindle disassembly (3); cilium disassembly (5); Golgi disassembly (2); lipid droplet disassembly (2)
Aspect: biological process
Evidence codes: IEA electronic annotation

Genes annotated directly (2):
- KIF9 (kinesin family member 9): involved in, IEA
- DYRK3 (dual specificity tyrosine phosphorylation regulated kinase 3): involved in, IEA

Further genes annotated to more specific terms (51):
- ABCE1 (ATP binding cassette subfamily E member 1 (L blood group))
- ANKZF1 (ankyrin repeat and zinc finger domain containing 1)
- ASCC2 (activating signal cointegrator 1 complex subunit 2)
- ASCC3 (activating signal cointegrator 1 complex subunit 3)
- AURKB (aurora kinase B)
- CCDC66 (coiled-coil domain containing 66)
- CDK5RAP3 (CDK5 regulatory subunit associated protein 3)
- DDRGK1 (DDRGK domain containing 1)
- EIF2D (eukaryotic translation initiation factor 2D)
- EIF4E2 (eukaryotic translation initiation factor 4E family member 2)
- FAF2 (Fas associated factor family member 2)
- GCN1 (GCN1, eIF2 alpha kinase activator homolog)
- GFM2 (G elongation factor mitochondrial 2)
- GIGYF2 (GRB10 interacting GYF protein 2)
- KIF19 (kinesin family member 19)
- KIF5B (kinesin family member 5B)
- KLHDC10 (kelch domain containing 10)
- LTN1 (listerin E3 ubiquitin protein ligase 1)
- MAPK11 (mitogen-activated protein kinase 11)
- MRPL58 (mitochondrial ribosomal protein L58)
- MTIF3 (mitochondrial translational initiation factor 3)
- MTRES1 (mitochondrial transcription rescue factor 1)
- MTRFR (mitochondrial translation release factor in rescue)
- NEDD9 (neural precursor cell expressed, developmentally down-regulated 9)
- NEMF (nuclear export mediator factor)
- PELO (pelota mRNA surveillance and ribosome rescue factor)
- PLIN2 (perilipin 2)
- PLK3 (polo like kinase 3)
- PNPLA2 (patatin like phospholipase domain containing 2)
- RACK1 (receptor for activated C kinase 1)
- RCHY1 (ring finger and CHY zinc finger domain containing 1)
- RNF10 (ring finger protein 10)
- RNF14 (ring finger protein 14)
- RNF25 (ring finger protein 25)
- RRP7A (ribosomal RNA processing 7 homolog A)
- SAYSD1 (SAYSVFN motif domain containing 1)
- SKIV2L (Ski2 like RNA helicase)
- SPAST (spastin)
- SPATA5L1 (spermatogenesis associated 5 like 1)
- TCF25 (transcription factor 25)
- TRIP4 (thyroid hormone receptor interactor 4)
- TRNT1 (tRNA nucleotidyl transferase 1)
- TTC37 (tetratricopeptide repeat domain 37)
- UFL1 (UFM1 specific ligase 1)
- UFSP2 (UFM1 specific peptidase 2)
- USP10 (ubiquitin specific peptidase 10)
- VCP (valosin containing protein)
- VRK1 (VRK serine/threonine kinase 1)
- WDR61 (WD repeat domain 61)
- ZFAND1 (zinc finger AN1-type containing 1)
- ZNF598 (zinc finger protein 598)
